# PMC7924267-media-21.xlsx-up 1-Feature

Organism: Homo sapiens
Source: Enrichr library Rummagene signatures
Set type: gene sets mined from supplementary tables of open-access papers
Resource: https://rummagene.com/

Labelled up (1440):
FAM186A, NUP88, BTNL9, HOXA3, PSG1, FAM171A1, SORBS1, MGAT3, GBF1, CTAGE9, NSRP1, ZFX, PIK3R1, CHST3, ROCK2, VTI1A, SPOP, PREX1, RFTN1, SLC16A2, AK4P3, EXOC5, TPTEP2-CSNK1E, DYNLT5, SLC30A7,
TEAD3, TRIO, NADK2, FBXL7, CCDC85C, PPP3CC, PRTG, AUTS2, IL7R, BLTP3A, CFLAR, EML6, GIGYF2, CEACAM7, TGM2, MID2, MCTP1, TAB2, TOX2, FAT1, APOL3, PALMD, ITPR3, NCOA2, MAP3K20,
FLOT1, KIAA1671, NECAB1, ETV6, FMNL3, TMEM125, NRXN3, SLC22A9, RIN3, BRAF, ST6GALNAC2, MPPED2, EHMT1, SH2B2, EPN2, CMIP, VASH1, EPB41, SCAMP1, LHX6, MFAP3, BACH2, MEF2C, ARHGEF3, GRAPL,
NEDD4, RAI1, NPTN, DGKE, MECOM, CHN1, CRACDL, AFF3, SMARCA2, ICA1, GATA3, NOSTRIN, ASRGL1, CEMIP, RASIP1, CYGB, N4BP3, OAS3, TTC21B, TECPR1, TIAM2, SLC16A14, G6PC2, TMEM108, ABCG1,
PPFIBP1, ZNF462, SPC25, SLC22A25, TAF1, PITPNB, ARFGEF3, TRMT9B, CEACAM1, UNC13B, ZSWIM6, SPRED3, AP3S1, ADAMTS7, RTN4, SLC35G2, PRDM5, CDC42BPB, ZNF436, RGS12, PACC1, FAM168A, TCHP, YAF2, INPP5F,
ANGPTL8, SPATS2, TFPI, ANTXR1, HMGXB3, PPP1R15A, TIMM23B, LIPG, SHPRH, PAK4, MBOAT2, FAM156B, KAT6A, RNF115, CACHD1, LAMA5, SH3YL1, PKIG, HSPB8, LONRF3, ERO1B, AGAP1, FHOD1, NR2C1, TTC7B,
PITPNM2, MLEC, TNFRSF10D, CRLF3, SLCO3A1, BET1, EXOC6B, MCF2L, JAM3, NUBPL, CHD7, EXOC6, SERHL2, PDK4, ABCC4, SLC25A29, TBC1D8, ABCC8, MN1, GMPS, SYCP2L, RBM45, BRD10, JCAD, PCED1B,
RIN2, ITPKC, STEAP1, FOXK1, TRPM3, SYTL4, METTL21A, VSIG2, GNAQ, UBE2J1, PRICKLE1, LRP4, TCF4, SLC22A10, MAP4K5, KLHL23, AK4, ERICH4, PCDH15, BMPR2, LMTK2, CERS4, MAP4K3, PPM1D, SDCBP2,
PWWP2A, TPM1, LCOR, KLHL8, ARHGAP25, CUL3, ARRB1, DMTF1, CCSER2, TMEM38A, ESYT3, LEPR, RXRG, TTL, EPHA7, NUDCD1, ARHGEF12, UACA, LDLRAD4, SPIRE1, LAMA4, FBXL17, PAX8, VIP, REC114,
CRMP1, MSANTD2, NUMB, FNDC3B, UTRN, ESR2, SH3RF1, HMBOX1, MTCL2, JMJD1C, SLCO2A1, SLC22A6, TGFBR2, PDE6A, ATP8B1, DOCK9, ACVR1B, XPO1, NDUFAF6, FAM222A, BEND7, STAT5B, HDAC7, FOCAD, NLGN4X,
WWTR1, LDB2, IMMP1L, ZNF366, SYNE1, SLC6A6, ITPKB, NIPBL, TPP2, CEMIP2, ZNF638, SETBP1, ZNF652, MOV10, CR1, PPM1F, INSL6, EEPD1, TRA2A, MACF1, ELF2, ADCY9, SLC5A4, HDAC8, ZNF429,
KIAA1217, NECTIN3, PYHIN1, GNA15, ERC1, LRRC74A, PLLP, C8orf44-SGK3, BAIAP2, BICRAL, SENP7, RAPGEF5, TMEM150C, ANKRD50, ADGRL2, CCDC200, ALOX12, CTAGE8, RAPGEF1, BAALC, INKA2, NAPG, FOXP1, RASSF3, ATAD2B,
BRINP1, PTPRM, UIMC1, FARP1, ST7L, RBFOX2, RAPGEF2, FEZ2, DENND2C, NR3C2, SLC35G1, LRRN3, B3GNT5, ZNF423, LONP2, EYA3, FAM219A, SLC25A53, PRB4, RPTOR, DNAJC6, MAN1C1, INVS, AQP11, CNTNAP1,
SETD2, TCF25, BTBD9, SPNS3, SCYL3, FBXW11, NLGN4Y, BMS1, ENPP1, CLEC16A, TIE1, SLC6A4, FAR2, NR5A2, ZNF106, CTAGE1, SOX7, SSH2, NUS1, VPS53, ASB3, PLOD2, FGD1, NCKAP5, ADD3,
ERBIN, SHOC1, SNAP23, HMCN2, EXOC3L2, ARGLU1, B3GLCT, FAM156A, MYO10, ACBD6, TMEM255B, ARHGEF15, CFAP161, SLC1A1, KSR1, RFXAP, ASXL1, NDFIP2, ARID1B, FYN, ST3GAL2, TMLHE, DHRSX, HECW2, HACE1,
SRGAP2, SMIM9, SBF2, CBL, OSBPL10, TCAF2, NDST1, PPP2R5A, BCAR3, RBMS1, UNC5B, KLHL5, ISM1, LRRC36, INSYN2A, HPS3, TSPAN18, ANKRD44, CFAP70, HIBCH, CDK8, SPINDOC, PGAP1, SGK3, HDAC4,
BAIAP2L1, TMEM65, CDYL, QRICH2, ZCCHC2, ZNF670, HSPA1A, GLCE, SSH1, SPAAR, ZNF608, TSPAN9, FANCC, EHD4, RBM6, NRF1, CLIC5, CDH12, DYSF, TBC1D5, SYN3, INTU, TYRO3, STAG1, TCF12,
ZNF880, MTFR1, ACSL5, ADGRL1, CTTNBP2NL, HSPH1, HEG1, ARAP3, CECR2, ADIPOR2, SOBP, EPS15, ZMIZ1, ZMIZ2, VPS13B, TCAF2C, KDM7A, TNFRSF10C, DNAJB1, RASSF2, SULT1A2, RHCE, ZFAND4, CTIF, DNM3,
PTK2, UBA5, SH3BP4, ARMH4, STK10, VPS37B, COLGALT1, PABIR3, PPP1R13B, PPP6R3, IL21R, CA1, LPAR6, EMID1, EXOC3L1, MAOA, LXN, SMG6, ZNF347, RRAGB, ATG16L2, SP140, CCM2L, PKP1, MTARC2,
TNK2, TSBP1, MIA2, GIMAP8, TMEM213, NOVA2, KPNA3, LUZP1, RSBN1L, TRAF3IP2, POU2F1, TAX1BP1, CLCN4, VPS54, RBPMS, HECTD2, ARRDC3, ASH1L, USP25, UBR3, MSRB3, DYNC1I1, METTL16, STX12, DOCK6,
MIDEAS, PRKX, FBXO11, PCGF3, ZNRF3, STAG2, TMEM184B, NXF3, ITSN2, GPR75-ASB3, MLLT6, HERC2, NDEL1, RANBP17, EGFR, KDM4C, MAVS, HIVEP3, NRP1, SHLD1, NOD1, IL20RA, COBLL1, TMC5, PLEKHH3,
RNF144A, ERG, PDE4B, RIGI, TCAIM, TMEM100, INPP5A, DPYSL3, APOL1, BACH1, STXBP5, MAP3K3, ENG, STAU2, AFMID, NUAK2, SHANK3, MNDA, ZFYVE9, ZNF148, PCDH9, NRG3, ZC3HAV1, CDR2, GARNL3,
CDK6, TEX14, CLEC9A, NAA16, MADD, AGO4, NOTCH4, MAGI1, SMYD3, ANTXR2, RBMS2, SHROOM4, PSG4, FAF1, MEIS1, TBXA2R, SYN2, LPP, ASAP1, TAL1, SYNE2, TCF7L2, RFLNB, GRIK1, GSK3B,
RGS5, EPHA4, TRIM44, MCM9, FDPS, RNF216, DLC1, APPL2, BRD1, GPATCH8, NOTCH1, ENAH, SERPINB9, NUCB2, NPR3, LRRC32, MVB12B, PRDM11, IL3RA, GRAMD1A, HDGFL3, ANKRD11, GDAP2, GNA13, ARHGAP28,
ATXN10, OSMR, TRANK1, ANXA10, GLRX, PPP1R12A, EFCAB11, PECAM1, TRIM56, NIN, SULT1A4, MARK4, LTBP1, CADM1, ADAMTSL2, SULT1A1, PRB2, WASHC2A, DYNC2I1, SERPINB6, PHACTR1, ABHD3, INTS9, PRICKLE2, IL12A,
HSP90AA1, FBXW4, TDRD7, SEC31B, MGAT5B, FAM89A, ZEB1, YES1, HERC4, GNE, RAI14, GPIHBP1, EMP2, LRRFIP2, ARHGEF37, MRTFB, CDK11A, ZFAND3, FAM13C, VPS13D, TRAK1, ADGRF5, CCDC68, BANP, ZNF160,
KIAA1549, ATF2, SYT17, NBDY, KL, IGF1R, DCAF5, ESYT2, TSPAN14, ABI2, MTM1, JADE1, REV3L, COL4A2, DIDO1, CD209, ZNF407, ANO2, MAP2K4, PKNOX1, SKAP2, ZNF790, RAB30, LSS, LIMS2,
WASHC2C, TMPRSS12, PKN3, TTC17, SLMAP, STXBP6, KCTD3, NAB1, AMMECR1, CHODL, CLEC1A, STX17, GJC1, CORO2B, LTK, PRKD1, FCHSD2, PIP4K2A, SYCP2, ZC2HC1C, KATNAL2, SLC48A1, CBY3, CUL1, NTNG1,
VGLL4, NCOA1, FOXN3, STRN, GAN, MAML3, EGFL7, ASB9, POLA1, PLEKHG5, SLC2A13, CDC25B, PDK3, EFNB2, RBM26, PHF14, RB1, ARHGEF11, TRIP12, WWC2, LIMK2, ADAMTS3, DIAPH2, NF1, ZBTB20,
SLCO4A1, RYK, CD274, PRSS48, DCUN1D2, COP1, HES1, TMTC1, FBXL20, EPAS1, JAK3, CPD, HSPA1B, EBI3, FLT1, RCBTB1, NAV3, CD36, DENND5B, ST8SIA6, STT3B, KCNMB4, TNFRSF10A, XXYLT1, INTS6,
GNAI1, TRIM25, FNBP1L, KIF1B, AVIL, PIK3C2A, WWP1, NAP1L1, SIK2, MTMR3, PAM, CPNE8, ABHD6, FAM209B, STPG2, STX3, PLEKHA2, RNF169, IL4R, ABL2, WAC, SPEF2, FHL1, VIPR1, PRELID3A,
CNTNAP3C, DOCK7, APPBP2, CGAS, KIF13A, SLC44A1, RALGAPA2, FTO, RASAL2, CNTNAP3, ZXDC, PPP2R2D, FSTL3, COL4A1, TNRC6B, ITGA2, H2AC8, SP100, BICD1, ZRANB3, PAPSS2, KCTD15, USP31, STC2, SLC2A9,
FAT4, KCNC4, CTDSPL2, FSD2, TFDP2, AKAP13, TSPAN11, FRMD4A, PSG3, ADGRG1, CCDC149, PRKD2, TCAF1, PGS1, SMAP1, DNAH17, FAM222B, CDK14, ITGA10, SLC26A2, TMEM117, DGKH, RAMP3, PTPRG, FLACC1,
LRMDA, PHLPP1, TEK, PSG8, CORO6, PSMA1, NACC2, ZNRF1, CTNNB1, CARHSP1, TMEM132A, RDX, PKP4, B4GALT5, BIRC6, TBC1D30, SPNS2, CALCRL, CRYBG3, BAZ2B, BMAL2, XRRA1, LRRC8B, PDE3B, PRPF40B,
PRB1, CRACR2A, ZNF346, CYSLTR1, INMT, FAM209A, MXRA7, SPTBN1, DNM2, FER, CUEDC1, PPP2R1B, FIGNL2, CTNNAL1, APOL2, SEMA3G, CRADD, SLC25A32, ZNF697, CTNNA1, NUF2, GREB1L, NADSYN1, TAFA5, AFF1,
CEACAM5, TSACC, WIPI1, CNOT4, EBF2, BAG3, GNG7, FGD6, NEK3, RPIA, DENND3, HIVEP1, SCAF8, TANK, TAF1L, DERA, PIGX, ARHGEF6, ARHGAP12, SLC25A37, WBP2NL, PRLR, SEMA5B, PCSK6, NARS2,
FAM184B, NAV1, CNTNAP3B, PON2, AGFG2, SH3D19, SMAD9, DCBLD1, EOGT, ETS1, SYBU, SAMD14, ZMYND11, PRKY, DLEU7, NDUFAF7, PTPRK, COMMD10, PTGR1, ECE1, ARHGAP5, CCDC39, TMEM164, SP140L, TANGO6,
CTAGE15, CHSY3, FZD6, EXOC4, ANKRD17, BCL2L14, TSLIG1, ABHD17C, RSRP1, IL1RAP, PDE9A, IGF2BP2, NEDD4L, SRSF4, TBK1, ARHGAP31, RECK, EPB41L5, PPP2R2A, AGBL3, GAS6, PLGRKT, HPCAL1, EBF4, DTL,
SETX, ANAPC10, LVRN, CCNY, STARD13, PREX2, GRK5, SIDT1, JAM2, LSG1, VANGL2, MYL4, LHX4, PHF2, PARD3, PSG9, SMURF2, MBD5, TOM1L2, MLLT3, DPH6, ZNF654, ANGEL1, ARB2A, ARHGAP18,
OSBPL6, SIMC1, PRKCE, IRF2, SLC60A1, NTRK2, NEURL1B, PAN3, CCDC186, EPB41L4A, MYO1B, MAP3K6, CDC42EP3, EML1, EDN1, CTBP2, CLOCK, MEIS2, NFIB, TIMM23, DAB2IP, USP47, PTPN12, TAF2, CC2D2B,
HBQ1, PSG7, GPR143, PRKAR1B, XAF1, MTCP1, CCDC85A, ATF7IP2, TRIM13, PCDH17, PKN2, RBMX, STEAP1B, PRKCH, TCP11L2, CCNH, RAVER2, TMEM44, ZFP3, ZNF665, DISP1, STN1, CCDC148, PPARGC1B, EPC2,
PIBF1, XPR1, POPDC1, LIFR, HSD17B13, LRCH1, CREBBP, DCLK2, TRAF2, LHFPL2, GRHL1, SP6, ANO10, TSHZ2, GNA14, HNRNPR, MFSD6, SRSF12, PLSCR4, MCC, GABRP, MAML2, TIAM1, CHSY1, BTRC,
MXI1, ZBTB16, RUNX1T1, ITGA6, DLL4, ZMYM4, MGAT4A, PHF21A, GABRR2, UBE2E1, CALCA, NPLOC4, PRKN, AP3B1, PRH2, TAF11, SULT1A3, EVI5, CD93, STK3, TACC2, HIP1, LBX2, SMURF1, SUN1,
LHFPL6, KANK3, KDM4B, SRBD1, TCIM, SEC14L1, TEX2, HOXB3, CD300LG, MAP2, AVL9, ARNT2, MINK1, VEGFC, CD109, CNOT2, KDM6A, HMCN1, EXT1, MEF2A, GIPC2, HSP90AA4P, MPDZ, CNTLN, TMEM135,
MLH3, CSNK1E, TNFRSF10B, AKR1E2, NIBAN2, CADPS2, VEZT, SVIL, LRIG1, WNT2B, ZNF438, SASH1, CDK17, AWAT1, SPACA6, RIPOR3, TBC1D22A, SH3TC2, CDC14A, NEDD9, TMEM131L, BMPER, RASSF8, CLASP1, IZUMO1,
SRPK2, PRB3, TMEM243, CA3, QKI, TBCK, ANKHD1-EIF4EBP3, MYO7B, CEP83, SCMH1, SOS2, PON3, ZBTB26, EPSTI1, H2AC4, SEMA6A, PRH1, SH2D3C, RSF1, RESF1, GPD1L, RALA, PITPNC1, KIAA1614, SLC7A6OS,
DNMBP, LRRC69, CD34, AFF2, CDH8, RASGRP3, LMCD1, BABAM2, SMAD1, KDM2A, RASGRP2, CRIM1, ARHGAP29, LRP6, MRRF, GPR137C, VWF, PPP6R2, ATL2, USP34, PSG6, EIF2AK2, KCNJ6, FRRS1, ANKS1A,
PTPRD, CASZ1, ADCY4, AAK1, HRH1, NUP210L, AKT3, LARGE1, N4BP2L1, PRCD, CHST15, PDSS1, ANKHD1, AP4S1, FRYL, YTHDC1, ATG7, PLEKHG1, TIMP3, RHD, GPR17, MARCHF3, TMEM165, SCN8A, DISC1,
GALK2, CMTM8, RUSC2, PAWR, SMARCC2, ZNF704, RPGR, PRELID2, STX8, GRB10, SHE, KAZN, NFATC3, GSE1, LRRC4C, DDX5, INPP5D, RBBP6, MAST4, ZEB2, CYYR1, NXN, SOX13, MRAS, SERHL,
HIPK2, CCL24, FOXK2, FGD5, VPS13A, H2BC5, THSD1, NEO1, PDZD2, RBPMS2, TNS1, FLI1, GATAD2A, TP53I11, PPA2, MAPK8, DOCK4, PCNX1, ARL6, RALGPS1, NIPAL2, FAM120B, GLI3, DACH1, BAIAP2L2,
CEACAM19, ADD1, NDNF, ADAMTS6, AHR, RIMS1, ARID1A, RAPGEF4, TCF7L1, IL15, RCL1, DOCK1, NPHP4, FKBP5, QTMAN, YLPM1, TMCC3, RHBDF2, STK4, GNG12, AFDN, AMOTL1, CEP112, MFSD11, RGS3,
IL18R1, TUT4, F8, ACER3, TRHR, PRPSAP1, HIF3A, PARVB, KLHL2, GNB4, SLFN5, DYM, PLEKHG2, DARS1, TTC19, POSTN, MMP24, ACVR2B, NCK1, ASCC3, CDH10, PDS5B, STXBP1, AKAP12, SLC13A4,
ASCC1, FGD4, SNRK, FBH1, WASL, TUBA8, IFI44, MATCAP1, CTAGE4, POC1B, PDIA5, TTC28, CDK11B, TBC1D9, ADARB1, CCDC97, AFAP1L1, ENTPD1, FGF12, CPQ, EFCAB3, UPB1, PLSCR1, TMEM68, IL16,
FBXW7, SH3PXD2A, CTAGE6, SMAD6, SMAD7, ARHGAP6, APOL4, KMT2D, RNF144B, JADE2, CCND3, SH3BP5, SUSD6, CEACAM6, CBLB, MYO15B, HEYL, TPST2, HLCS, RFX3, ESM1, ELP4, IPPK, DPYD, SBNO2,
ZC3H12C, RERE, WNT5B, ARID2, TLE4, ATP11A, LONRF1, GKAP1, DYRK1A, BMP6, PCTP, CBFA2T2, GRAP, GALNT18, CPNE2, CSGALNACT1, TLDC2, CDK13, ERN1, MED13L, KHDRBS2, GTF2IRD1, ATP7B, FKRP, RAI2,
KBTBD2, JADE3, RGCC, ST6GALNAC3, ZBTB8A, SPATA1, KCNQ1, E2F7, PTPRB, GATA6, IFT140, GPHN, PIP5K1B, ITPRID2, ITGAV, CARD10, DUSP6, GATAD2B, SYNGR1, TMEM87B, DPY19L1, SERPINE1, RNF19A, CDC27, PPP3CB,
MARCHF8, PRKRIP1, ZFP14, DLG2, NOL3, ARHGAP32, TAF4, CBFB, GPR161, PPP4R4, PPP1R16B, NME9, VRK2, CR1L, IVNS1ABP, TEAD4, TLE2, ITGA1, ASAP2, SS18L1, SDCCAG8, LMNB1, ARID4B, ATF7IP, SERPINA10,
MARK3, SHROOM2, SP110, CD2AP, SETD5, FAM228B, KCNK6, RXFP1, TJP1, ANO6, ZNF280D, UBE2O, KIT, ZC3H7B, UBR5

Study: PMC7924267
